# cholesterol 24-hydroxylase activity

Organism: Xenopus laevis
Source: Gene Ontology annotations
Aspect: molecular function
Evidence codes: IEA electronic annotation

Catalysis of the reaction: cholesterol + H+ + NADPH + O2 = (24S)-24-hydroxycholesterol + H2O + NADP+.

Genes annotated directly (3):
- cyp46a1.L (cytochrome P450 family 46 subfamily A member 1, gene 1 L homeolog): enables, IEA
- cyp46a1.3.L (cytochrome P450 family 46 subfamily A member 1, gene 3 L homeolog): enables, IEA
- cyp46a1.2.L (cytochrome P450 family 46 subfamily A member 1, gene 2 L homeolog): enables, IEA

Identifier: GO:0033781
Parent terms: is a oxidoreductase activity, acting on paired donors, with incorporation or reduction of molecular oxygen, reduced flavin or flavoprotein as one donor, and incorporation of one atom of oxygen
